Organism: Mus musculus
Source: Mouse Genome Informatics, Mammalian Phenotype annotations of single-gene genotypes

Genes whose perturbation gives this phenotype (12):
- Adam1a (a disintegrin and metallopeptidase domain 1a): Adam1a<tm1Tba>/Adam1a<tm1Tba> PMID:15194697
- Adcy10 (adenylate cyclase 10): Adcy10<tm1Lex>/Adcy10<tm1Lex> PMID:14976244
- Atp8b3 (ATPase, class I, type 8B, member 3): Atp8b3<tm1Gar>/Atp8b3<tm1Gar> PMID:14975727
- B4galt1 (UDP-Gal:betaGlcNAc beta 1,4- galactosyltransferase, polypeptide 1): B4galt1<tm1Shur>/B4galt1<tm1Shur> PMID:9374408; B4galt1<tm2Shur>/B4galt1<tm2Shur> PMID:9374408
- Cd46 (CD46 antigen, complement regulatory protein): Cd46<tm1Osb>/Cd46<tm1Osb> PMID:12640142
- Defb19 (defensin beta 19): Defb19<em1Cya>/Defb19<em1Cya> PMID:36513070
- Gpr149 (G protein-coupled receptor 149): Gpr149<tm1.1Zuk>/Gpr149<tm1.1Zuk> PMID:19887567
- Nos2 (nitric oxide synthase 2, inducible): Nos2<tm1Lau>/Nos2<tm1Lau> PMID:16087361
- Prm1 (protamine 1): Prm1<tm1Eddy>/Prm1<+> PMID:11326282
- Prm2 (protamine 2): Prm2<tm1Eddy>/Prm2<+> PMID:11326282
- Serpina5 (serine (or cysteine) peptidase inhibitor, clade A, member 5): Serpina5<tm1Gei>/Serpina5<tm1Gei> PMID:11120760
- Ube2j1 (ubiquitin-conjugating enzyme E2J 1): Ube2j1<tm1.2Hpl>/Ube2j1<tm1.2Hpl> PMID:25320092

Further genes annotated to more specific terms (211):
4930590J08Rik, Ace, Acr, Acrbp, Actl7a, Actl9, Adad1, Adam2, Adam24, Adam3, Adam7, Adcy3, Agfg1, Agpat3, Ahr, Ambp, Apob, Arhgdia, Armc12, Arrdc5, Arsa, Atp1a4, Bcl6, Best1, Brwd1,
Calr3, Capstert, Catsper1, Catsper2, Catsperq, Cbfa2t2, Ccdc136, Ccdc87, Ccnyl1, Cd9, Cep128, Cep78, Cfap206, Cfap97d1, Cftr, Clgn, Cox7b2, Cplx1, Crisp2, Crisp4, Csf1, Csl, Cst3, Cst8, Cstf2t,
Ct55, Cyct, Cylc1, Dcst1, Dcst2, Dkkl1, Dnah1, Dnhd1, Efcab9, Emc10, Enkur, Ephb6, Eqtn, Esr1, Fer1l5, Fetub, Fimp1, Fkbp4, Frey1, Fyn, Garin1a, Garin1b, Garin2, Garin3, Garin4,
Garin5a, Garin5b, Gba2, Gk2, Glipr1l1, Glra1, Glrb, Gm128, Gm773, Golga3, Gopc, Gpx4, Grid2, H1f7, Hadh, Hexb, Hipk4, Iftap, Igh, Inpp5b, Iqcf1, Iqcn, Irgc, Izumo1, Izumo1r,
Kcnu1, Kdm3b, Kif9, Kmt2e, Kpna4, Lcn8, Lcn9, Ldhc, Lrrc23, Lrrc52, Lsm14b, Ly6k, Lypd4, Lztfl1, Mfge8, Mirc33, Misfa, Mmel1, Mtmr14, Ndc1, Nectin2, Nicol1, Nlrp2, Nos3, Npc1,
Nphp4, Oaz3, Odf1, Or4m1, Osbp2, Ovch2, Pabpc1l, Parp11, Patl2, Pcsk4, Pfn3, Pfn4, Pgap1, Pip5k1a, Pip5k1b, Pithd1, Pla2g3, Plcd4, Plcz1, Pltp, Pmis2, Ppp3cc, Prkaca, Prnd, Prnp,
Prss21, Prss37, Prss54, Prss55, Prss59, Ptger2, Ptgs2, Ptx3, Reep6, repro2, repro21, repro26, repro3, repro50, Rimbp3, Rimklb, Ros1, Scarb1, Sec23ip, Septin12, Slc22a14, Slc26a8, Smap2, Smcp, Sofu1,
Spaca4, Spaca6, Spam1, Spata2, Spata3, Spata33, Spata46, Spem1, Spem2, Spesp1, swm2, Taldo1, Tas1r1, Tex101, Tex44, Tex46, Tgm4, Tmem95, Tmprss12, Tnfaip6, Tnp2, Tpte, Trpv6, Tsga10, Tsks,
Ttc6, Ttll5, Txnrd3, Tysnd1, Usp2, Vdac3, Vrk1, Wipf3, Zan, Zdhhc19, Zpbp2

Phenotype: abnormal fertilization
anomaly in the process beginning with penetration of the secondary oocyte by the spermatozoon and completed by fusion of the male and female pronuclei
Identifier: MP:0005410
Parent terms: is a abnormal reproductive system physiology
Child terms with annotated genes: impaired fertilization (208); delayed fertilization (5); abnormal acrosome reaction (45); abnormal sperm-egg fusion (10); abnormal egg activation (6)
